# proteasome core complex assembly

Organism: Drosophila melanogaster
Source: Gene Ontology annotations
Aspect: biological process
Evidence codes: IBA biological aspect of ancestor

The aggregation, arrangement and bonding together of a mature, active 20S proteasome core particle complex that does not contain any regulatory particles.

Genes annotated directly (1):
- PSMG1 (Proteasome assembly chaperone 1): involved in, IBA

Identifier: GO:0080129
Synonyms: 20S proteasome assembly
Parent terms: is a proteasome assembly
